Relations of Homo sapiens KCNH3 in MSigDB transcription factor motif sets, through Pathway Commons

KCNH3 has its expression controlled by EGR1; EGR2; EGR3; EGR4; GTF2A1; GTF2A2; HOXA5; JUN; KAT2B; MAFG; MAZ; NFE2L1; NFE2L2; RELA; STAT3; TCF12; TCF3; ZEB1.